proteasome-mediated ubiquitin-dependent protein catabolic process
Aspergillus nidulans FGSC A4, Gene Ontology annotations

The chemical reactions and pathways resulting in the breakdown of a protein or peptide by hydrolysis of its peptide bonds, initiated by the covalent attachment of ubiquitin, and mediated by the proteasome.

Identifier: GO:0043161
Synonyms: proteasomal pathway; proteasomal ubiquitin-dependent protein breakdown; proteasomal ubiquitin-dependent protein catabolic process; proteasomal ubiquitin-dependent protein catabolism; proteasomal ubiquitin-dependent protein degradation
Parent terms: is a ubiquitin-dependent protein catabolic process; is a proteasomal protein catabolic process
Child terms with annotated genes: anaphase-promoting complex-dependent catabolic process (16); SCF-dependent proteasomal ubiquitin-dependent protein catabolic process (14); ubiquitin-dependent protein catabolic process via the N-end rule pathway (2); cytoplasm protein quality control by the ubiquitin-proteasome system (3); nuclear protein quality control by the ubiquitin-proteasome system (5); mitochondria-associated ubiquitin-dependent protein catabolic process (3); stress-induced homeostatically regulated protein degradation pathway (1); RADAR pathway (2); ribosome-associated ubiquitin-dependent protein catabolic process (6)
Aspect: biological process
Evidence codes: IBA biological aspect of ancestor; IEA electronic annotation; IMP mutant phenotype

Genes annotated directly (1):
- pre2 (proteasome core particle subunit beta 5): involved in, IBA; IEA | acts upstream of or within, IMP PMID:17911112

Genes annotated directly: involved in, IBA (32):
- ANIA_00226 (putative ubiquitin conjugating enzyme (UbcC))
- ANIA_00557 (F-box and WD domain protein)
- ANIA_00596 (protein ddbA)
- ANIA_01143 (E3 ubiquitin-protein ligase)
- ANIA_01179 (uncharacterized protein)
- ANIA_01746 (protein hulC)
- ANIA_01909 (uncharacterized protein)
- ANIA_02148 (uncharacterized protein)
- ANIA_02162 (E3 ubiquitin-protein ligase RNF216)
- ANIA_02413 (ubiquitin-conjugating enzyme E2)
- ANIA_02961 (HECT-type E3 ubiquitin transferase)
- ANIA_03493 (proteasome core particle subunit beta-6-like protein)
- ANIA_03939 (cullin culC)
- ANIA_04800 (WD40 repeat domain-containing protein)
- ANIA_05157 (armadillo repeat protein)
- ANIA_05235 (WD repeat protein)
- ANIA_05351 (putative ubiquitin conjugating enzyme)
- ANIA_05675 (DNA-protein crosslink repair co-factor UBX5)
- ANIA_05906 (putative U-box domain protein)
- ANIA_06136 (E3 ubiquitin-protein ligase SSM4)
- ANIA_07501 (uncharacterized protein)
- ANIA_07579 (proteasome regulatory particle base subunit RPN10)
- ANIA_07704 (WD repeat PLAP family protein)
- ANIA_08017 (uncharacterized protein)
- ANIA_08258 (E2 ubiquitin-conjugating protein UBC7)
- ANIA_10008 (cullin family protein)
- ANIA_11164 (putative Ran-binding protein (RanBP10))
- cdc48 (AAA family ATPase CDC48)
- dscA (ubiquitin-protein ligase dscA)
- hrdA (E3 ubiquitin-protein ligase HRD1)
- prs3 (proteasome core particle subunit beta 6 inpE)
- uvsJ

Genes annotated directly: involved in, IEA (6):
ANIA_01282, ANIA_09437, ANIA_10519, hulA, ANIA_10722, ANIA_11102

Genes annotated directly: involved in, IBA; IEA (29):
- ANIA_04492 (proteasome regulatory particle lid subunit RPN11)
- ANIA_10020 (proteasome regulatory particle base subunit RPN1)
- ubx1
- ANIA_01700 (proteasome regulatory particle base subunit RPN2)
- pre5 (proteasome core particle subunit alpha 6)
- pup2 (proteasome core particle subunit alpha 5)
- ANIA_04236 (proteasome regulatory particle base subunit RPT5)
- ANIA_05793 (proteasome core particle subunit alpha 7)
- ANIA_06988 (proteasome regulatory particle base subunit RPT6)
- ANIA_02304 (putative UV excision repair protein (RadW))
- pre4 (proteasome core particle subunit beta 7)
- rpt1 (proteasome regulatory particle base subunit RPT1)
- pup3 (proteasome core particle subunit beta 3)
- rpt3 (proteasome regulatory particle base subunit rpt3)
- ANIA_02213 (proteasome regulatory particle base subunit RPT2)
- prs2 (proteasome core particle subunit alpha 1)
- fyv10
- pup1 (proteasome core particle subunit beta 2)
- pre9 (proteasome core particle subunit alpha 3)
- rpnL (proteasome regulatory particle lid subunit RPN12)
- ANIA_00436 (ubiquitin-protein ligase RMD5)
- pre6 (proteasome core particle subunit alpha 4)
- rpn8 (proteasome regulatory particle lid subunit RPN8)
- pre1 (proteasome core particle subunit beta 4)
- pre8 (proteasome core particle subunit alpha 2)
- ANIA_01922 (proteasome regulatory particle lid subunit RPN7)
- pre3 (proteasome core particle subunit beta 1)
- npl4 (nuclear protein localization protein 4)
- rpt4 (proteasome regulatory particle base subunit RPT4)

Further genes annotated to more specific terms (42):
- ANIA_00814 (protein cdc20)
- ANIA_00905 (putative anaphase-promoting complex component Cut20/Apc4)
- ANIA_00911 (anaphase promoting complex subunit DOC1)
- ANIA_00927 (putative 26S proteasome-associated ubiquitin C-terminal hydrolase)
- ANIA_01982 (WD40 repeat domain-containing protein)
- ANIA_01995 (uncharacterized protein)
- ANIA_02238 (putative DnaJ domain protein Psi)
- ANIA_02636 (F-box protein)
- ANIA_02861 (F-box/WD repeat-containing protein)
- ANIA_02965 (protein cdhA)
- ANIA_03111 (CDC26 family anaphase-promoting complex subunit)
- ANIA_03923 (putative ubiquitin-protein ligase E3 component (UBR1))
- ANIA_04237 (uncharacterized protein)
- ANIA_04535 (F-box domain protein)
- ANIA_04735 (putative anaphase-promoting complex subunit Apc5)
- ANIA_05133 (uncharacterized protein)
- ANIA_05185 (RING-type E3 ubiquitin transferase MAG2)
- ANIA_05209 (F-box protein)
- ANIA_05495 (putative ubiquitin conjugating enzyme (UbcK))
- ANIA_05721 (transcriptional repressor TCF25 family protein)
- ANIA_06086 (SCF ubiquitin ligase complex subunit HRT3)
- ANIA_06854 (Apc13 domain protein)
- ANIA_07047 (protein-degrading AAA family ATPase MSP1)
- ANIA_08002 (anaphase promoting complex subunit CDC16)
- ANIA_08013 (anaphase promoting complex subunit CDC23)
- ANIA_08051 (F-box domain protein)
- ANIA_08909 (F-box protein)
- ANIA_09113 (Leucine Rich Repeat domain protein)
- ANIA_10206 (CDC26 family anaphase-promoting complex subunit)
- ANIA_10394 (anaphase promoting complex subunit 11)
- ANIA_10673 (putative nuclear serine protease HtrA2/Nma111)
- ANIA_10769 (putative DUF814 domain protein)
- ANIA_10874 (ubiquitin-conjugating enzyme E2)
- bimA
- bimE
- cpcB (guanine nucleotide-binding protein subunit beta)
- culA (cullin CDC53)
- fes1 (Hsp70 nucleotide exchange factor fes1)
- grrA
- sconB
- skpA (SCF ubiquitin ligase subunit skpA)
- sts1
